Organism: Caenorhabditis elegans
Source: WormBase anatomy annotations

Genes expressed here (5):
- egl-18 (Putative transcription factor egl-18): WBPaper00004833
- elt-6 (Transcription factor elt-6): WBPaper00004833
- hcp-3 (Histone H3-like centromeric protein hcp-3): uncertain, WBPaper00005281
- hlh-2 (Helix-loop-helix protein hlh-2): WBPaper00002826
- ten-1 (EGF-like domain-containing protein;Teneurin-1;Tox-GHH domain-containing protein): WBPaper00025239

Genes expressed here: WBPaper00040986 (23):
hmg-1.2, dhhc-10, ceh-41, C25D7.10, T22C8.3, sup-37, sma-9, egl-27, attf-2, rbm-26, pgp-3, F16B12.6, lin-32, cnd-1, R144.3, lin-26, nfyb-1, pbrm-1, dpl-1, ceh-21, eor-1, eef-1A.1, dsl-1

Structure: ABplapaaa
embryonic cell
Identifier: WBbt:0006472
Parent terms: is a embryonic cell
